homocysteine desulfhydrase activity
Gallus gallus, Gene Ontology annotations

Catalysis of the reaction: L-homocysteine + H2O = 2-oxobutanoate + hydrogen sulfide + NH4+ + H+.

Identifier: GO:0047982
Parent terms: is a carbon-sulfur lyase activity
Aspect: molecular function
Evidence codes: IEA electronic annotation

Genes annotated directly (1):
- CTH (cystathionine gamma-lyase): enables, IEA
